# Ppv3 neuroblast

Organism: Drosophila melanogaster
Source: Alliance of Genome Resources curated wild-type expression

Neuroblast 3 of the posterior ventral protocerebrum.

Genes expressed here (1):
- tll (tailless): (embryonic stage 11, in situ reporter) PMID:12835380

Identifier: FBbt:00005929
Parent terms: is a ventral posterior protocerebral neuroblast
